Organism: Homo sapiens
Source: MSigDB 2026.2.Hs, GO biological process

Members (304):
PPP1R11, OAS2, IL18R1, MYD88, DEFB123, RAB1A, SLPI, SEMG1, KRT6A, LYG2, PRB3, ANG, NLRP10, LYST, DEFB104A, IFNE, IGHA2, GNLY, TAC1, DEFA3, LBP, H2BC21, RPL30, MAPKBP1, IGHA1,
PGLYRP1, RNASE4, TAB2, HTN3, SLC9A9, NAGK, DEFB114, PGC, EMILIN1, PGLYRP2, H2BC13, MAVS, MAP3K7, RAB14, FGA, IL17A, H2BC7, IL23R, GBP3, HLA-A, IL12B, FGB, MARCHF2, DEFB128, DEFB121,
LCE3B, PGLYRP4, F2, TRAV27, STAB1, IGKV3-20, IL6, NAIP, LCN2, AKIRIN2, RASGRP4, ANXA3, H2BC12L, DEFB103B, H2BC11, HMGB2, CXCL6, CTSG, AZU1, MIRLET7B, SHARPIN, RPS19, DEFB119, IGHE, KLK3,
ELANE, IL17F, ZG16B, H2BC3, MIR223, IL18RAP, DEFB130A, GBP7, SYK, AQP1, HAMP, RNASE7, DEFB110, EMILIN2, NOD2, TLR6, ARG2, RNASE13, LEAP2, IGHG3, LALBA, H2BC8, H2BC12, DEFB132, RNASE11,
SLC30A1, DEFB130B, NLRP1, GBP5, DEFA5, DHX15, TSLP, DROSHA, TFEB, DEFB103A, DEFB118, WFDC3, FCN2, COLEC12, WFDC10A, IGHG2, IRGM, PYCARD, ANKRD17, DEFB1, H2BC6, GRN, MPO, SLC11A1, IGHD,
ADM, RNASE12, CST11, RNASE3, DEFB106A, DMBT1, RARRES2, SSC5D, SERPINE1, H2BC14, DEFA1B, KLK5, H2BC26, APOL1, IL12A, CASP1, REG3G, GPR15LG, DEFB109B, NFKB1, GSDMD, LCE3A, WFDC9, LACRT, PIM1,
DEFB104B, PRKCD, LPO, H2BC15, RNASE9, GSDMB, IL7R, DEFB129, MIR140, DEFA1, GBP2, IL1B, TLR3, PRKD1, NPY, S100A9, RNASE6, NFKBIZ, FOXP1, LYPD8, DEFB125, IL6R, XIAP, H2BC19P, S100A14,
DEFB136, IL23A, DEFA6, TAB3, TF, DEFB126, IL18, PI3, HAVCR2, CALCA, PLA2G2A, MPEG1, DEFB133, RPL39, CASP4, DUOX1, KLK7, TLR9, LYZL6, HLA-E, ADGRB1, PLA2G1B, DEFB116, EPX, SLC15A2,
IGHG1, SPINK5, TREM1, LYZ, BPI, DEFB115, DEFB135, H2BC18, RNF213, SHC1, CXCL13, RBCK1, STAB2, GALP, IGHG4, H2BC10, RNASE8, HTN1, IL26, TLR2, CAMP, MICA, GSDMC, WFDC10B, CYBA,
ZNFX1, WFDC11, LYG1, MBL2, PGLYRP3, CEBPB, H2BC17, PLA2G6, H2BC9, SELP, SPRR2A, LTF, OAS1, GSDMA, FAU, RNASE1, TIRAP, FCER2, GBP1, IGHM, WFDC2, WFDC5, DEFB134, MMRN2, NLRC4,
S100A12, RIPK2, STING1, APP, STATH, SEMG2, DAO, TREM2, LCE3C, GBP4, ADAM17, CFP, FPR2, WFDC13, OPTN, NOS2, SLAMF8, IL33, S100A8, B2M, GBP6, OAS3, BPIFA1, DEFB106B, SIGLEC16,
ROMO1, EPPIN, NR1H4, DEFB127, CRP, TNFRSF14, DEFA4, ISG15, TLR4, SYT11, H2BC4, MR1, RNASE10, FGR, RNF31, NOD1, DEFB4A, WFDC12, H2BC5, IKBKG, VIP, SPN, NLRP6, UMOD, CHGA,
PCYOX1L, JCHAIN, DCD, MIR181B1

Set: GOBP_DEFENSE_RESPONSE_TO_BACTERIUM
defense response to bacterium
Exact source: GO:0042742
